GO term: protein localization to nuclear pore
Species: Mus musculus
Database: Gene Ontology annotations
Description: A process in which a protein is transported to, or maintained in, a nuclear pore.
Identifier: GO:0090204
Synonyms: protein localisation to nuclear pore
Parent terms: is a protein localization to nuclear envelope
Aspect: biological process
Evidence codes: IMP mutant phenotype; ISO sequence orthology; ISS sequence or structural similarity

Genes annotated directly (3):
- Nutf2 (nuclear transport factor 2): involved in, ISS; ISO
- Osbpl8 (oxysterol binding protein-like 8): acts upstream of or within, IMP PMID:21441927
- Sumo1 (small ubiquitin-like modifier 1): acts upstream of or within, IMP PMID:19033381
